Organism: Homo sapiens
Source: Enrichr library Rummagene kinases
Set type: gene sets mined from supplementary tables of open-access papers
Resource: https://rummagene.com/

Genes (20):
- DDR2 (discoidin domain receptor tyrosine kinase 2)
- ERBB4 (erb-b2 receptor tyrosine kinase 4)
- FANCD2 (FA complementation group D2)
- IKBKE (inhibitor of nuclear factor kappa B kinase subunit epsilon)
- AR (androgen receptor)
- SF3B1 (splicing factor 3b subunit 1)
- MCL1 (MCL1 apoptosis regulator, BCL2 family member)
- VHL (von Hippel-Lindau tumor suppressor)
- EPHA2 (EPH receptor A2)
- JAK1 (Janus kinase 1)
- PARP1 (poly(ADP-ribose) polymerase 1)
- PIK3R3 (phosphoinositide-3-kinase regulatory subunit 3)
- ARID1A (AT-rich interaction domain 1A)
- IDH1 (isocitrate dehydrogenase (NADP(+)) 1)
- CTNNB1 (catenin beta 1)
- AKT3 (AKT serine/threonine kinase 3)
- ABL2 (ABL proto-oncogene 2, non-receptor tyrosine kinase)
- NOTCH2 (notch receptor 2)
- ALK (ALK receptor tyrosine kinase)
- KDM5B (lysine demethylase 5B)

Gene set: PMC6176506-13059 2018 1543 MOESM1 ESM.docx-1-MTOR MTOR
Study: PMC6176506
